Gene set: Profound Sensorineural Hearing Loss
Species: Homo sapiens
Database: Harmonizome dataset DisGeNET Gene-Disease Associations
Link: https://www.disgenet.org/browser/0/1/0/C1848641
Set type: disease
Association: gene-disease associations curated from genetic association studies
Measurement: genetic association by data aggregation from genome-wide association and other genetic association studies

Genes (20):
- LRTOMT (leucine rich transmembrane and O-methyltransferase domain containing)
- GFER (growth factor, augmenter of liver regeneration)
- GJB2 (gap junction protein beta 2)
- SLC26A4 (solute carrier family 26 member 4)
- MYO7A (myosin VIIA)
- TWIST1 (twist family bHLH transcription factor 1)
- KMT2D (lysine methyltransferase 2D)
- COCH (cochlin)
- CDH23 (cadherin related 23)
- EYA4 (EYA transcriptional coactivator and phosphatase 4)
- PTCRA (pre T cell antigen receptor alpha)
- FOXF2 (forkhead box F2)
- MYO15A (myosin XVA)
- AKR1A1 (aldo-keto reductase family 1 member A1)
- ATP6V1B1 (ATPase H+ transporting V1 subunit B1)
- PRPS1 (phosphoribosyl pyrophosphate synthetase 1)
- TBX2 (T-box transcription factor 2)
- F11 (coagulation factor XI)
- POU3F4 (POU class 3 homeobox 4)
- GJB6 (gap junction protein beta 6)
